Organism: Schizosaccharomyces pombe
Source: Gene Ontology annotations
Aspect: molecular function
Evidence codes: IBA biological aspect of ancestor

Genes annotated directly (1):
- ysa1: enables, IBA

GO term: ADP-ribose diphosphatase activity
Catalysis of the reaction: ADP-ribose + H2O = AMP + D-ribose 5-phosphate.
Identifier: GO:0047631
Synonyms: adenosine diphosphoribose pyrophosphatase activity; ADPR-PPase activity
Parent terms: is a pyrophosphatase activity
